Organism: Dictyostelium discoideum
Source: Gene Ontology annotations
Aspect: molecular function
Evidence codes: IBA biological aspect of ancestor; IDA direct assay; IEA electronic annotation; ISS sequence or structural similarity

Genes annotated directly (10):
- DDB_G0268038 (hypothetical protein): enables, IDA PMID:27791032
- DDB_G0293920 (hypothetical protein): enables, IDA PMID:33978708
- hspc300 (component of SCAR regulatory complex): enables, IEA
- lvsA (BEACH domain-containing protein): enables, IDA (has input exocyst) PMID:22323285
- ndufa9 (NADH dehydrogenase [ubiquinone] 1 alpha subcomplex subunit 9, mitochondrial): enables, IBA
- prmt2 (protein arginine methyltransferase): enables, ISS
- rab8A (Rab GTPase): enables, IDA (has input exocyst) PMID:22323285
- tor (FRAP subfamily protein kinase): enables, IEA
- vatA (vacuolar H+-ATPase A subunit): enables, IDA (has input exocyst) PMID:22323285
- vatE (vacuolar H+-ATPase E subunit): enables, IDA (has input exocyst) PMID:22323285

Further genes annotated to more specific terms (203):
arcE, snrpb, srp68, ponC5, forE, lis1, arpB, pakB, cofC-2, coaA, gpaL, rplP1, DDB_G0288609, gnrB, denr, DDB_G0285531, hipA, myoK, ponC4, vilB, hspB, DDB_G0277615, abpA, DDB_G0283837, ponC3,
DDB_G0281049, gefQ, gxcB, gmfA, cbpB, dynF, psmF1, DDB_G0277941, DDB_G0279421, DDB_G0281839, cofD-2, psmE4, arcD, arcC, abpB, gpaH, forD, DDB_G0289033, cmr, DDB_G0289583, DDB_G0279449, DDB_G0276221, psmG1, gpaJ, DDB_G0267732,
wdr12, mhkA, srpR, arcB, DDB_G0268758, DDB_G0283441, DDB_G0275351, DDB_G0267974, limE, forC, abpE-2, eb1, gpaD, gpaE, ponD, DDB_G0279487, eIF1, rasC, gpaG, DDB_G0269824, mlh1, eftud1, cpnA, ponC2, forG,
DDB_G0295683, eIF2s1, DDB_G0292450, DDB_G0290575, gbqA, gnrA, eIF6, derl1, myoB, cbpA, acpA, DDB_G0285529, twfA, eif5a, guf1, myoJ, gpaF, cofC-1, gnrC, abpC, DDB_G0284961, usp14, gpaB, DDB_G0270132, limD1,
DDB_G0290593, ponC1, limC, efaAI, vinA, ponA, fimA, DDB_G0270134, gpaA, arpC, DDB_G0269710, DDB_G0282859, DDB_G0275557, forF, forA, vilD, sec61a, upf1, DDB_G0277787, fimD, scrA, efbA, gpbB, isw, DDB_G0288889,
rplp1B, gpaI, gpaC, H1, spt6, kif5, vilC, cofB, DDB_G0288949, hatB, DDB_G0288325, comA, ctxA, ponE, forH, acpB, ssrp1, corB, gapA, DDB_G0276843, hatC, sevA, abpE-1, ctxB, myoD,
mtaA, DDB_G0271086, DDB_G0289415, DDB_G0278471, myoI, nvl, cofA, hatA, hira, forB, gpaK, abpD, nmd3, efaAII, vilA, DDB_G0281499, spnA, DDB_G0278179, ahhA, rcbA, mhcA, cofF, DAip1, myoM, cinC,
rnf160, eIF3s12, spt16, abcE1, myoC, talB, derl2, frpA, DDB_G0293938, cdc20, srp72, corA, ponB, DDB_G0290029, DDB_G0293708, enlA, cofD-1, DDB_G0293098, DDB_G0275731, DDB_G0284957, arcA, arpF, DDB_G0268518, cdh1, cofE,
DDB_G0275581, rgaA, mkpA

GO term: protein-containing complex binding
Binding to a macromolecular complex.
Identifier: GO:0044877
Synonyms: protein complex binding
Parent terms: is a binding
Child terms with annotated genes: anaphase-promoting complex binding (2); nucleosome binding (10); G-protein beta/gamma-subunit complex binding (15); mismatch repair complex binding (1); heterotrimeric G-protein binding (1); ribonucleoprotein complex binding (42); actin filament binding (112); oligosaccharyltransferase complex binding (1); TSC1-TSC2 complex binding (1); proteasome binding (8); dynein complex binding (4); Arp2/3 complex binding (3); TORC2 complex binding (1); retromer complex binding (1); SCF ubiquitin ligase complex binding (1); CCR4-NOT complex binding (1)
